Organism: Homo sapiens
Source: TargetScan Human 7.2
Method: predicted from conserved seed matches in 3' UTRs; 8mer sites are usually the strongest, then 7mer-m8 and 7mer-A1

Predicted targets whose best site is 7mer-a1 (69):
AGO3, ANK3, ANKRD12, ANXA7, ATCAY, BCL2L11, BCL2L2, BLZF1, C4orf54, CCDC177, CCDC71L, CCNK, CDK6, CPNE2, CREB1, CRK, CRLF3, CSRNP3, DLGAP2, ERGIC2, FAM76A, FBXO28, FLT1, GABRB2, GATA6,
GATAD2A, GCLM, GPCPD1, HCN1, HOXA3, ITGB8, KCTD16, KIAA1549, KLC2, KLF11, KPNA5, LGALSL, LIX1L, MAP3K2, MAPKBP1, MLLT6, MTF1, NCOR2, NR6A1, NT5DC1, NUP50, PDE7A, PRKAA2, PTPN4, RHOBTB2,
RNF180, RORB, RPRD1A, RYBP, SAMD14, SDC1, SETD9, SLC9A7, ST6GALNAC6, STRN, SUSD6, TBX5, TMEM132B, TMEM168, TRIM66, VASH1, WBP11, WNT9B, XRN1

Predicted targets whose best site is 7mer-m8 (132):
- ACTR1A (actin related protein 1A)
- ACVRL1 (activin A receptor like type 1)
- AL354993.1
- ANGEL1 (angel homolog 1)
- ANKRD52 (ankyrin repeat domain 52)
- AOC3 (amine oxidase copper containing 3)
- AP5M1 (adaptor related protein complex 5 subunit mu 1)
- ARMC8 (armadillo repeat containing 8)
- ATP8A2 (ATPase phospholipid transporting 8A2)
- BAMBI (BMP and activin membrane bound inhibitor)
- BDNF (brain derived neurotrophic factor)
- BEST1 (bestrophin 1)
- BYSL (bystin like)
- CNOT2 (CCR4-NOT transcription complex subunit 2)
- CNTFR (ciliary neurotrophic factor receptor)
- CNTN2 (contactin 2)
- CYB561D1 (cytochrome b561 family member D1)
- DNMT3A (DNA methyltransferase 3 alpha)
- DSTN (destrin, actin depolymerizing factor)
- E2F7 (E2F transcription factor 7)
- EDA (ectodysplasin A)
- EFNA5 (ephrin A5)
- EIF1AD (eukaryotic translation initiation factor 1A domain containing)
- EIF5A2 (eukaryotic translation initiation factor 5A2)
- FAM53C (family with sequence similarity 53 member C)
- FBRSL1 (fibrosin like 1)
- FBXO42 (F-box protein 42)
- FIMP1 (fertilization-influencing membrane protein 1)
- FKBP4 (FKBP prolyl isomerase 4)
- FMNL3 (formin like 3)
- FTO (FTO alpha-ketoglutarate dependent dioxygenase)
- FZD7 (frizzled class receptor 7)
- GDF11 (growth differentiation factor 11)
- GEMIN8 (gem nuclear organelle associated protein 8)
- GFPT1 (glutamine--fructose-6-phosphate transaminase 1)
- GPC4 (glypican 4)
- GRAMD1B (GRAM domain containing 1B)
- GRIN2A (glutamate ionotropic receptor NMDA type subunit 2A)
- HOOK3 (hook microtubule tethering protein 3)
- HPCAL4 (hippocalcin like 4)
- IGF2R (insulin like growth factor 2 receptor)
- IGLON5 (IgLON family member 5)
- IKZF4 (IKAROS family zinc finger 4)
- IL16 (interleukin 16)
- ISG20L2 (interferon stimulated exonuclease gene 20 like 2)
- ITPRIP (inositol 1,4,5-trisphosphate receptor interacting protein)
- JADE2 (jade family PHD finger 2)
- KCNJ11 (potassium inwardly rectifying channel subfamily J member 11)
- KCNK3 (potassium two pore domain channel subfamily K member 3)
- KCNMB4 (potassium calcium-activated channel subfamily M regulatory beta subunit 4)
- KIAA0930 (KIAA0930)
- KLF7 (KLF transcription factor 7)
- KLHL18 (kelch like family member 18)
- KPNA3 (karyopherin subunit alpha 3)
- LAMTOR1 (late endosomal/lysosomal adaptor, MAPK and MTOR activator 1)
- LHFPL4 (LHFPL tetraspan subfamily member 4)
- LMBR1L (limb development membrane protein 1 like)
- LOXL2 (lysyl oxidase like 2)
- LRMDA (leucine rich melanocyte differentiation associated)
- LUC7L (LUC7 like)
- MAGED2 (MAGE family member D2)
- METTL16 (methyltransferase 16, RNA N6-adenosine)
- MICAL2 (microtubule associated monooxygenase, calponin and LIM domain containing 2)
- MINDY2 (MINDY lysine 48 deubiquitinase 2)
- MLEC (malectin)
- NAGS (N-acetylglutamate synthase)
- NDST1 (N-deacetylase and N-sulfotransferase 1)
- NECTIN1 (nectin cell adhesion molecule 1)
- NFIB (nuclear factor I B)
- NIPBL (NIPBL cohesin loading factor)
- NOL6 (nucleolar protein 6)
- NOVA2 (NOVA alternative splicing regulator 2)
- NRAS (NRAS proto-oncogene, GTPase)
- NRF1 (nuclear respiratory factor 1)
- PCDH1 (protocadherin 1)
- PCDH19 (protocadherin 19)
- PDCL (phosducin like)
- PEX19 (peroxisomal biogenesis factor 19)
- PGM2L1 (phosphoglucomutase 2 like 1)
- PKD1 (polycystin 1, transient receptor potential channel interacting)
- PPP1R11 (protein phosphatase 1 regulatory inhibitor subunit 11)
- PREX1 (phosphatidylinositol-3,4,5-trisphosphate dependent Rac exchange factor 1)
- PRKCA (protein kinase C alpha)
- PTBP2 (polypyrimidine tract binding protein 2)
- PTPRF (protein tyrosine phosphatase receptor type F)
- PXMP4 (peroxisomal membrane protein 4)
- RAB35 (RAB35, member RAS oncogene family)
- RASL10B (RAS like family 10 member B)
- RBFOX2 (RNA binding fox-1 homolog 2)
- RCAN2 (regulator of calcineurin 2)
- RIMS3 (regulating synaptic membrane exocytosis 3)
- RNF44 (ring finger protein 44)
- RPL15 (ribosomal protein L15)
- RPS9 (ribosomal protein S9)
- RRAGC (Ras related GTP binding C)
- RUNX1T1 (RUNX1 partner transcriptional co-repressor 1)
- SAMD4B (sterile alpha motif domain containing 4B)
- SART1 (spliceosome associated factor 1, recruiter of U4/U6.U5 tri-snRNP)
- SCRT1 (scratch family transcriptional repressor 1)
- SESN3 (sestrin 3)
- SLC43A2 (solute carrier family 43 member 2)
- SLC7A2 (solute carrier family 7 member 2)
- SLIT2 (slit guidance ligand 2)
- SMARCC1 (SWI/SNF related BAF chromatin remodeling complex subunit C1)
- SMG1 (SMG1 nonsense mediated mRNA decay associated PI3K related kinase)
- SMIM14 (small integral membrane protein 14)
- SMNDC1 (survival motor neuron domain containing 1)
- SMPD3 (sphingomyelin phosphodiesterase 3)
- SOHLH1 (spermatogenesis and oogenesis specific basic helix-loop-helix 1)
- SOX12 (SRY-box transcription factor 12)
- SP7 (Sp7 transcription factor)
- SPTBN4 (spectrin beta, non-erythrocytic 4)
- ST20-AS1 (ST20 antisense RNA 1)
- STARD3 (StAR related lipid transfer domain containing 3)
- SYNGAP1 (synaptic Ras GTPase activating protein 1)
- TAOK1 (TAO kinase 1)
- TAX1BP3 (Tax1 binding protein 3)
- TBKBP1 (TBK1 binding protein 1)
- TMEM167B (transmembrane protein 167B)
- TNFSF8 (TNF superfamily member 8)
- TOGARAM2 (TOG array regulator of axonemal microtubules 2)
- TSC1 (TSC complex subunit 1)
- UBR7 (ubiquitin protein ligase E3 component n-recognin 7)
- VANGL2 (VANGL planar cell polarity protein 2)
- WASF2 (WASP family member 2)
- WEE1 (WEE1 G2 checkpoint kinase)
- WIPF2 (WAS/WASL interacting protein family member 2)
- XYLT1 (xylosyltransferase 1)
- ZBTB7A (zinc finger and BTB domain containing 7A)
- ZDHHC9 (zDHHC palmitoyltransferase 9)
- ZNF236 (zinc finger protein 236)
- ZNF24 (zinc finger protein 24)

Predicted targets whose best site is 8mer (48):
ASXL3, LRRFIP1, CLCF1, TOX, ARIH2, SPTY2D1, MMADHC, HTT, EPHA8, SCARB2, HSPA12A, GPR3, DOCK3, UBE2K, POU2F2, CCNJ, IPO8, TULP4, EPHA10, DENND4B, WBP1L, PLXNA4, EYA1, NRG1, SLC41A2,
GRIN3A, THUMPD1, NR2C2, FIZ1, NSD3, RGP1, CYP7B1, ELAVL4, ST8SIA1, TRA2B, BICD2, ERP29, NR4A3, NSD1, IPO11, KCNC3, ZBTB43, ZNF280C, WAPL, DLEC1, BNIP2, MBTPS2, CNP

microRNA family: miR-504-5p.1
